Inositol phosphate metabolism
Homo sapiens, miEAA, miRPathDB KEGG mature

microRNAs (5):
- hsa-miR-483-3p
- hsa-miR-101-3p
- hsa-miR-203a-3p
- hsa-miR-425-5p
- hsa-miR-921
